# oxidized purine nucleobase lesion DNA N-glycosylase activity

Organism: Aspergillus nidulans FGSC A4
Source: Gene Ontology annotations
Aspect: molecular function
Evidence codes: IEA electronic annotation

Catalysis of the removal of oxidized purine bases by cleaving the N-C1' glycosidic bond between the oxidized purine and the deoxyribose sugar. The reaction involves the formation of a covalent enzyme-substrate intermediate. Release of the enzyme and free base by a beta-elimination or a beta, gamma-elimination mechanism results in the cleavage of the DNA backbone 3' of the apurinic (AP) site.

Genes annotated directly (2):
- ANIA_03629 (putative formamidopyrimidine-DNA glycosylase): enables, IEA
- ANIA_06682 (8-oxoguanine glycosylase OGG1): enables, IEA

Identifier: GO:0008534
Synonyms: oxidized purine base lesion DNA N-glycosylase activity
Parent terms: is a oxidized base lesion DNA N-glycosylase activity
Child terms with annotated genes: 8-oxo-7,8-dihydroguanine DNA N-glycosylase activity (1)
